GO term: tRNA transcription by RNA polymerase III
Species: Saccharomyces cerevisiae S288C
Database: Gene Ontology annotations
Description: The synthesis of transfer RNA (tRNA) from a DNA template by RNA polymerase III (Pol III), originating at a Pol III promoter.
Identifier: GO:0042797
Synonyms: tRNA transcription from Pol III promoter; tRNA transcription from RNA polymerase III promoter
Parent terms: is a transcription by RNA polymerase III; is a tRNA transcription
Aspect: biological process
Evidence codes: IBA biological aspect of ancestor; IDA direct assay; IGI genetic interaction; IMP mutant phenotype

Genes annotated directly (19):
- BUD27 (prefoldin-like protein): acts upstream of or within positive effect, IMP PMID:32503921
- DST1 (transcription elongation factor DST1): involved in, IMP PMID:18628399
- RET1 (DNA-directed RNA polymerase III core subunit RET1): involved in, IGI with SUP4 PMID:2199311; IDA PMID:3905793
- RPB10 (DNA-directed RNA polymerase core subunit RPB10): involved in, IDA PMID:3905793; IBA
- RPB5 (DNA-directed RNA polymerase core subunit RPB5): involved in, IDA PMID:3905793; IBA
- RPB8 (DNA-directed RNA polymerase core subunit RPB8): involved in, IDA PMID:3905793
- RPC10 (DNA-directed RNA polymerase core subunit RPC10): involved in, IDA PMID:3905793
- RPC11 (DNA-directed RNA polymerase III core subunit RPC11): involved in, IDA PMID:3905793; IMP PMID:9869639
- RPC17 (DNA-directed RNA polymerase III subunit RPC17): involved in, IMP PMID:10611227; IDA PMID:3905793
- RPC19 (DNA-directed RNA polymerase core subunit RPC19): involved in, IDA PMID:3905793
- RPC25 (DNA-directed RNA polymerase III subunit RPC25): involved in, IMP PMID:15612920; IDA PMID:3905793; IMP PMID:8065349
- RPC31 (DNA-directed RNA polymerase III subunit C31): involved in, IMP PMID:2201900; IDA PMID:3905793
- RPC34 (DNA-directed RNA polymerase III subunit C34): involved in, IMP PMID:1400451; IDA PMID:3905793
- RPC37 (DNA-directed RNA polymerase III subunit C37): involved in, IDA PMID:3905793
- RPC40 (DNA-directed RNA polymerase core subunit RPC40): involved in, IDA PMID:3905793
- RPC53 (DNA-directed RNA polymerase III subunit C53): involved in, IMP PMID:1406624; IDA PMID:3905793; IBA
- RPC82 (DNA-directed RNA polymerase III subunit C82): involved in, IMP PMID:1406632; IDA PMID:3905793
- RPO26 (DNA-directed RNA polymerase core subunit RPO26): involved in, IDA PMID:3905793; IBA
- RPO31 (DNA-directed RNA polymerase III core subunit RPO31): involved in, IDA PMID:3905793; IBA
